# TMPRSS11E

Organism: Homo sapiens
Source: miEAA, miRTarBase mature

microRNAs (1):
- hsa-miR-26b-5p
